# Congenital clubfoot

Organism: Homo sapiens
Source: DisGeNET, curated associations
Class: Congenital Abnormality

Associated genes (5):
- PITX1 (paired like homeodomain 1): score 0.97; CTD, GENOMICS_ENGLAND, UNIPROT; 4 papers
- CHST14 (carbohydrate sulfotransferase 14): score 0.41; CTD; 1 papers
- EIF4A3 (eukaryotic translation initiation factor 4A3): score 0.40; GENOMICS_ENGLAND; 1 papers
- MTHFR (methylenetetrahydrofolate reductase): score 0.32; CTD; 1 papers
- LMX1B (LIM homeobox transcription factor 1 beta): score 0.30; CTD; 1 papers

UMLS: C0009081
